Organism: Homo sapiens
Source: Harmonizome dataset DGIdb Drug Targets 2026
Set type: drug
Association: protein-drug associations by data aggregation and curation
Measurement: association by data aggregation

Genes (81):
- IKZF3 (IKAROS family zinc finger 3)
- CYP4X1 (cytochrome P450 family 4 subfamily X member 1)
- TP53AIP1 (tumor protein p53 regulated apoptosis inducing protein 1)
- MUTYH (mutY DNA glycosylase)
- CCNK (cyclin K)
- PPP2R5D (protein phosphatase 2 regulatory subunit B'delta)
- GNL3 (G protein nucleolar 3)
- SPIDR (scaffold protein involved in DNA repair)
- ACTB (actin beta)
- PERP (p53 apoptosis effector related to PMP22)
- MISP (mitotic spindle positioning)
- ALDH3A1 (aldehyde dehydrogenase 3 family member A1)
- HMMR (hyaluronan mediated motility receptor)
- FOXO1 (forkhead box O1)
- RAC2 (Rac family small GTPase 2)
- EPHA6 (EPH receptor A6)
- ADH1C (alcohol dehydrogenase 1C (class I), gamma polypeptide)
- CYBA (cytochrome b-245 alpha chain)
- TNFRSF1A (TNF receptor superfamily member 1A)
- PNPLA3 (patatin like domain 3, 1-acylglycerol-3-phosphate O-acyltransferase)
- FCGR2A (Fc gamma receptor IIa)
- CBR3 (carbonyl reductase 3)
- ATF5 (activating transcription factor 5)
- IRS1 (insulin receptor substrate 1)
- SOD2 (superoxide dismutase 2)
- RBX1 (ring-box 1)
- MTR (5-methyltetrahydrofolate-homocysteine methyltransferase)
- IL5 (interleukin 5)
- CXCL12 (C-X-C motif chemokine ligand 12)
- GSTT1 (glutathione S-transferase theta 1)
- IGHMBP2 (immunoglobulin mu DNA binding protein 2)
- DOK5 (docking protein 5)
- BMP7 (bone morphogenetic protein 7)
- TPMT (thiopurine S-methyltransferase)
- CPT1A (carnitine palmitoyltransferase 1A)
- METTL3 (methyltransferase 3, N6-adenosine-methyltransferase complex catalytic subunit)
- GATA3 (GATA binding protein 3)
- GSTM1 (glutathione S-transferase mu 1)
- HLA-DQA1 (major histocompatibility complex, class II, DQ alpha 1)
- CYP2B6 (cytochrome P450 family 2 subfamily B member 6)
- CYP1B1 (cytochrome P450 family 1 subfamily B member 1)
- CYP2A6 (cytochrome P450 family 2 subfamily A member 6)
- MYCN (MYCN proto-oncogene, bHLH transcription factor)
- HLA-DQB1 (major histocompatibility complex, class II, DQ beta 1)
- ABCC2 (ATP binding cassette subfamily C member 2)
- NTF3 (neurotrophin 3)
- GCG (glucagon)
- NAT2 (N-acetyltransferase 2)
- ABCC3 (ATP binding cassette subfamily C member 3)
- IL10 (interleukin 10)
- IFNG (interferon gamma)
- ITGAL (integrin subunit alpha L)
- FAS (Fas cell surface death receptor)
- ITGB2 (integrin subunit beta 2)
- CXCR2 (C-X-C motif chemokine receptor 2)
- CTNNB1 (catenin beta 1)
- ALK (ALK receptor tyrosine kinase)
- PIK3R2 (phosphoinositide-3-kinase regulatory subunit 2)
- HLA-DRB1 (major histocompatibility complex, class II, DR beta 1)
- ABCG2 (ATP binding cassette subfamily G member 2 (JR blood group))
- FGFR4 (fibroblast growth factor receptor 4)
- FCGR3A (Fc gamma receptor IIIa)
- SLCO1B1 (solute carrier organic anion transporter family member 1B1)
- MAPK3 (mitogen-activated protein kinase 3)
- GSTP1 (glutathione S-transferase pi 1)
- BAX (BCL2 associated X, apoptosis regulator)
- INSR (insulin receptor)
- NOS1 (nitric oxide synthase 1)
- CXCL8 (C-X-C motif chemokine ligand 8)
- ATM (ATM serine/threonine kinase)
- NTRK1 (neurotrophic receptor tyrosine kinase 1)
- TUBB2A (tubulin beta 2A class IIa)
- TOP1 (DNA topoisomerase I)
- TP53 (tumor protein p53)
- CBX1 (chromobox 1)
- CYP2C9 (cytochrome P450 family 2 subfamily C member 9)
- CYP2C19 (cytochrome P450 family 2 subfamily C member 19)
- CYP1A2 (cytochrome P450 family 1 subfamily A member 2)
- CYP2D6 (cytochrome P450 family 2 subfamily D member 6 (gene/pseudogene))
- CYP3A4 (cytochrome P450 family 3 subfamily A member 4)
- EHMT2 (euchromatic histone lysine methyltransferase 2)

Gene set: CYCLOPHOSPHAMIDE ANHYDROUS
Link: https://dgidb.org/results?searchType=drug&searchTerms=CYCLOPHOSPHAMIDE ANHYDROUS
